skn-1 (BZIP domain-containing protein;Protein skinhead-1) (part 6 of 6)
Caenorhabditis elegans, TF2DNA, genes with a predicted binding site upstream

Predicted targets, continued:
uig-1, ula-1, ule-2, ule-3, ule-4, ulp-1, ulp-3, ulp-4, ulp-5, unc-101, unc-103, unc-104, unc-105, unc-108, unc-11, unc-120, unc-122, unc-13, unc-130, unc-14, unc-15, unc-16, unc-18, unc-2, unc-23,
unc-24, unc-25, unc-26, unc-27, unc-29, unc-3, unc-30, unc-31, unc-32, unc-36, unc-38, unc-39, unc-40, unc-41, unc-42, unc-43, unc-44, unc-45, unc-46, unc-49, unc-50, unc-52, unc-53, unc-54, unc-55,
unc-58, unc-59, unc-6, unc-62, unc-64, unc-68, unc-69, unc-7, unc-70, unc-71, unc-73, unc-75, unc-76, unc-77, unc-8, unc-80, unc-82, unc-83, unc-84, unc-85, unc-86, unc-87, unc-89, unc-9, unc-94,
unc-97, unc-98, uncp-18, ung-1, unk-1, upb-1, urb-1, urm-1, use-1, usip-1, uso-1, usp-14, usp-33, usp-39, usp-4, usp-46, usp-48, usp-5, usp-50, usp28, utp-14, utp-20, utx-1, uvs-1, vab-1,
vab-10, vab-15, vab-19, vab-23, vab-3, vab-7, vab-8, vab-9, vacl-14, valv-1, vamp-7, vamp-8, vars-1, vav-1, VB0393L.2, VB0395L.1, vbh-1, VC27A7L.1, VC5.1, VC5.2, vdac-1, ven-1, vep-1, vep-2, ver-1,
ver-2, ver-3, ver-4, vet-2, vet-6, VF13D12L.3, vglu-2, vglu-3, vha-10, vha-11, vha-12, vha-15, vha-16, vha-17, vha-18, vha-19, vha-2, vha-20, vha-3, vha-5, vha-6, vha-7, vha-8, vha-9, vhp-1,
vig-1, viln-1, viro-2, vit-1, vit-2, vit-4, vit-5, vit-6, vkmt-1, vms-1, vnut-1, vpat-1, vpr-1, vps-11, vps-13A, vps-13D, vps-16, vps-18, vps-2, vps-20, vps-24, vps-25, vps-26, vps-32.1, vps-33.1,
vps-33.2, vps-34, vps-35, vps-36, vps-37, vps-39, vps-4, vps-41, vps-45, vps-51, vps-52, vps-53, vps-54, vps-72, vps-8, vrk-1, vrp-1, vsra-1, vti-1, vtip-1, vwa-8, VY10G11R.1, VY35H6BL.1, VY35H6BL.2, VZK822L.2,
W01A11.1, W01A11.7, W01A8.2, W01A8.6, W01B11.6, W01B6.3, W01B6.4, W01B6.5, W01C8.1, W01C8.5, W01C9.2, W01D2.3, W01D2.6, W01G7.4, W01H2.2, W02A2.9, W02B12.1, W02B12.12, W02B12.13, W02B12.16, W02B3.3, W02B3.4, W02B3.7, W02B8.1, W02D3.12,
W02D3.4, W02D7.11, W02D7.12, W02D7.4, W02D7.5, W02D7.8, W02D7.9, W02D9.2, W02D9.4, W02D9.6, W02D9.8, W02D9.9, W02F12.2, W02F12.8, W02G9.10, W02G9.4, W02H3.1, W02H3.3, W02H5.1, W02H5.10, W02H5.11, W02H5.12, W02H5.16, W02H5.2, W02H5.5,
W02H5.8, W02H5.9, W03A5.2, W03A5.4, W03B1.1, W03B1.3, W03C9.1, W03C9.2, W03C9.5, W03C9.6, W03C9.8, W03D2.6, W03D2.9, W03D8.1, W03D8.10, W03D8.11, W03D8.2, W03D8.7, W03D8.9, W03F11.4, W03F8.4, W03F8.6, W03F9.1, W03F9.11, W03F9.2,
W03F9.3, W03G1.2, W03G1.5, W03G11.2, W03G11.3, W03G11.4, W03G9.10, W03G9.5, W03G9.9, W03H9.1, W04A4.2, W04A4.3, W04A4.6, W04A8.1, W04A8.2, W04A8.4, W04A8.5, W04A8.6, W04A8.9, W04B5.1, W04B5.3, W04B5.5, W04C9.2, W04C9.4, W04C9.6,
W04D12.1, W04D2.4, W04E12.3, W04E12.4, W04E12.5, W04E12.9, W04G3.10, W04G3.11, W04G3.12, W04G3.13, W04G3.5, W04G3.7, W04G5.10, W04G5.3, W04G5.4, W04G5.5, W04G5.7, W04G5.8, W04G5.9, W04H10.1, W04H10.2, W04H10.5, W04H10.6, W05B10.3, W05B10.4,
W05B10.6, W05E10.2, W05E10.5, W05F2.3, W05F2.4, W05F2.6, W05F2.7, W05F2.8, W05G11.2, W05H12.1, W05H12.2, W05H5.1, W05H7.1, W05H7.2, W05H9.2, W05H9.3, W05H9.4, W06A11.1, W06A11.4, W06A7.2, W06A7.4, W06B4.1, W06B4.2, W06D11.1, W06D11.2,
W06D11.3, W06D11.5, W06D12.6, W06D4.3, W06E11.1, W06F12.2, W06F12.3, W06G6.10, W06G6.11, W06G6.12, W06G6.15, W06G6.17, W06G6.2, W06G6.21, W06G6.9, W06H8.2, W06H8.4, W07A12.4, W07A12.8, W07E11.1, W07E6.5, W07G1.1, W07G4.1, W07G4.5, W07G4.7,
W08A12.2, W08A12.3, W08D2.11, W08E12.2, W08E12.4, W08E12.5, W08E12.6, W08E12.7, W08E12.9, W08E3.4, W08F4.1, W08F4.10, W08F4.11, W08F4.12, W08F4.13, W08F4.3, W08F4.5, W08F4.7, W08G11.3, W09B6.4, W09B6.5, W09B7.1, W09B7.2, W09B7.3, W09C2.10,
W09C2.8, W09C2.9, W09C3.1, W09C3.2, W09C3.3, W09C3.4, W09C3.7, W09C5.1, W09D10.5, W09D6.1, W09D6.4, W09D6.5, W09G12.10, W09G12.6, W09G12.7, W09G12.8, W09G12.9, W09G3.1, W09G3.6, W09G3.7, W09G3.8, W09H1.3, W09H1.4, W10C4.1, W10C6.2,
W10C8.3, W10C8.4, W10C8.5, W10C8.6, W10D9.1, W10D9.2, W10D9.3, W10G11.1, W10G11.19, W10G11.2, W10G11.3, W10G6.1, W10G6.6, wac-1.1, wac-1.2, wago-1, wago-10, wago-11, wago-2, wago-4, wago-5, wah-1, wapl-1, warf-1, wars-1,
wbp-11, wbp-2, wbp-4, wdfy-2, wdfy-3, wdr-12, wdr-20, wdr-23, wdr-37, wdr-4, wdr-46, wdr-48, wdr-5.1, wdr-5.2, wdr-5.3, wdr-54, wdr-60, wdr-62, wdr-83, wht-1, wht-2, wht-3, wht-4, wht-5, wht-6,
wht-7, wnk-1, wrb-1, wrk-1, wrm-1, wrt-1, wrt-2, wrt-3, wrt-5, wrt-6, wrt-9, wshc-2, wshc-4, wshc-5, wts-1, wve-1, wwp-1, xbp-1, xbx-1, xbx-3, xbx-4, xbx-5, xbx-9, xdh-1, xnd-1,
xnp-1, xol-1, xpa-1, xpb-1, xpc-1, xpg-1, xpo-2, xpo-3, xpo-7, xrep-4, xrn-1, xtr-1, Y102A11A.1, Y102A11A.2, Y102A11A.3, Y102A11A.5, Y102A11A.9, Y102A5C.2, Y102A5C.27, Y102A5C.36, Y102A5C.4, Y102E9.3, Y102E9.5, Y102E9.6, Y102F5A.1,
Y104H12D.2, Y105C5A.10, Y105C5A.12, Y105C5A.1268, Y105C5A.1269, Y105C5A.1270, Y105C5A.1272, Y105C5A.1273, Y105C5A.1274, Y105C5A.1285, Y105C5A.17, Y105C5A.22, Y105C5A.24, Y105C5A.26, Y105C5A.508, Y105C5A.9, Y105C5B.1, Y105C5B.11, Y105C5B.1418, Y105C5B.15, Y105C5B.17, Y105C5B.18, Y105C5B.19, Y105C5B.20, Y105C5B.23,
Y105C5B.3, Y105C5B.5, Y105C5B.8, Y105C5B.9, Y105E8A.11, Y105E8A.13, Y105E8A.2, Y105E8A.20, Y105E8A.21, Y105E8A.24, Y105E8A.27, Y105E8A.28, Y105E8A.29, Y105E8A.32, Y105E8B.11, Y105E8B.6, Y105E8B.7, Y105E8B.9, Y106G6A.4, Y106G6D.1, Y106G6D.2, Y106G6D.3, Y106G6D.4, Y106G6D.6, Y106G6D.8,
Y106G6E.1, Y106G6E.4, Y106G6G.1, Y106G6G.4, Y106G6G.6, Y106G6H.1, Y106G6H.13, Y106G6H.14, Y106G6H.16, Y106G6H.6, Y106G6H.8, Y106G6H.9, Y108F1.1, Y108F1.5, Y108G3AL.2, Y10G11A.1, Y10G11A.90, Y110A2AL.1, Y110A2AL.3, Y110A2AL.4, Y110A2AL.5, Y110A2AL.7, Y110A2AL.9, Y110A2AM.1, Y110A2AM.4,
Y110A2AR.1, Y110A7A.7, Y110A7A.9, Y111B2A.1, Y111B2A.12, Y111B2A.2, Y111B2A.21, Y113G7A.12, Y113G7A.13, Y113G7A.14, Y113G7A.16, Y113G7A.22, Y113G7B.12, Y113G7B.15, Y113G7C.1, Y116A8A.150, Y116A8A.2, Y116A8A.6, Y116A8A.7, Y116A8B.1, Y116A8B.4, Y116A8C.1, Y116A8C.10, Y116A8C.19, Y116A8C.20,
Y116A8C.23, Y116A8C.24, Y116A8C.25, Y116A8C.27, Y116A8C.29, Y116A8C.3, Y116A8C.33, Y116A8C.37, Y116A8C.38, Y116A8C.43, Y116A8C.44, Y116A8C.463, Y116A8C.467, Y116A8C.49, Y116A8C.9, Y116F11A.3, Y116F11A.6, Y116F11B.11, Y116F11B.13, Y116F11B.14, Y116F11B.2, Y116F11B.6, Y116F11B.8, Y119C1A.1, Y119C1B.1,
Y119C1B.10, Y119C1B.11, Y119C1B.12, Y119C1B.3, Y119D3B.14, Y11D7A.19, Y11D7A.3, Y11D7A.5, Y11D7A.7, Y11D7A.8, Y12A6A.1, Y13C8A.1, Y13C8A.4, Y14H12A.1, Y14H12A.2, Y14H12B.1, Y14H12B.2, Y15E3A.3, Y15E3A.4, Y15E3A.5, Y17D7B.2, Y17D7B.3, Y17D7C.1, Y17D7C.6, Y17G7B.12,
Y17G7B.17, Y17G7B.19, Y17G7B.22, Y17G7B.23, Y17G7B.3, Y17G7B.8, Y17G9A.2, Y17G9A.3, Y17G9A.4, Y17G9B.11, Y17G9B.2, Y17G9B.4, Y17G9B.5, Y18D10A.11, Y18D10A.2, Y18D10A.22, Y18D10A.23, Y18D10A.3, Y18D10A.4, Y18H1A.11, Y18H1A.2, Y18H1A.4, Y18H1A.8, Y18H1A.9, Y19D10A.11,
Y19D10A.16, Y19D10A.17, Y19D10A.2, Y19D10A.4, Y19D10A.5, Y19D10A.6, Y19D10A.8, Y19D10B.1, Y19D10B.4, Y19D10B.6, Y19D2B.1, Y19D2B.2, Y1A5A.2, Y1B5A.1, Y20C6A.1, Y20C6A.4, Y20F4.4, Y22D7AL.1, Y22D7AL.11, Y22D7AL.15, Y22D7AL.16, Y22D7AL.4, Y22D7AL.6, Y22D7AL.7, Y22D7AR.12,
Y22D7AR.14, Y22D7AR.2, Y22D7AR.3, Y22D7AR.6, Y22D7AR.7, Y22F5A.11, Y23B4A.1, Y23H5A.2, Y23H5B.12, Y23H5B.5, Y23H5B.7, Y23H5B.8, Y24D9A.5, Y24D9A.6, Y24D9A.7, Y24D9B.1, Y24F12A.1, Y25C1A.14, Y25C1A.2, Y25C1A.8, Y26D4A.13, Y26D4A.17, Y26D4A.21, Y26D4A.3, Y26D4A.5,
Y26E6A.2, Y26E6A.3, Y26G10.5, Y26G10.6, Y27F2A.10, Y27F2A.11, Y27F2A.6, Y27F2A.9, Y2H9A.4, Y2H9A.6, Y32B12A.4, Y32B12A.5, Y32B12B.1, Y32B12B.2, Y32B12B.8, Y32B12C.1, Y32B12C.3, Y32F6A.4, Y32F6A.5, Y32G9A.10, Y32G9A.11, Y32G9A.12, Y32G9A.13, Y32G9A.2, Y32G9A.5,
Y32G9B.1, Y32H12A.1, Y32H12A.6, Y32H12A.7, Y32H12A.8, Y34B4A.10, Y34B4A.2, Y34B4A.4, Y34B4A.7, Y34D9A.3, Y34D9A.7, Y34F4.3, Y35H6.3, Y36E3A.2, Y37A1A.2, Y37A1A.3, Y37A1A.4, Y37A1B.7, Y37B11A.3, Y37D8A.19, Y37D8A.25, Y37D8A.26, Y37D8A.3, Y37D8A.5, Y37D8A.8,
Y37E11AL.1, Y37E11AL.12, Y37E11AL.3, Y37E11AL.4, Y37E11AL.5, Y37E11AM.2, Y37E11B.1, Y37E11B.2, Y37E11B.5, Y37E11B.6, Y37E11B.9, Y37E3.17, Y37E3.19, Y37F4.2, Y37F4.3, Y37F4.4, Y37F4.5, Y37F4.6, Y37F4.7, Y37F4.8, Y37H2A.1, Y37H2A.11, Y37H2A.12, Y37H2A.13, Y37H2A.14,
Y37H2A.18, Y37H2A.7, Y37H2C.1, Y37H2C.4, Y37H9A.1, Y37H9A.2, Y37H9A.5, Y38A10A.11, Y38A10A.2, Y38A10A.7, Y38C1AA.1, Y38C1AA.6, Y38C1AA.7, Y38C1AB.3, Y38C1AB.7, Y38C1BA.4, Y38C9B.3, Y38E10A.17, Y38E10A.20, Y38E10A.22, Y38E10A.24, Y38E10A.28, Y38E10A.3, Y38E10A.8, Y38E10A.9,
Y38F1A.1, Y38F1A.2, Y38F1A.4, Y38F1A.8, Y38F2AL.12, Y38F2AL.6, Y38F2AR.10, Y38F2AR.12, Y38F2AR.13, Y38F2AR.3, Y38F2AR.6, Y38H6A.1, Y38H6A.5, Y38H6C.13, Y38H6C.15, Y38H6C.20, Y38H6C.23, Y38H6C.24, Y38H6C.25, Y38H6C.4, Y38H6C.8, Y38H6C.9, Y38H8A.1, Y38H8A.12, Y38H8A.2,
Y38H8A.4, Y38H8A.7, Y39A1A.16, Y39A1A.17, Y39A1A.18, Y39A1A.21, Y39A1A.22, Y39A1A.24, Y39A1A.27, Y39A3A.3, Y39A3A.4, Y39A3B.1, Y39A3B.3, Y39A3CL.3, Y39A3CL.4, Y39A3CR.5, Y39B6A.1, Y39B6A.10, Y39B6A.13, Y39B6A.18, Y39B6A.25, Y39B6A.27, Y39B6A.3, Y39B6A.30, Y39B6A.32,
Y39B6A.34, Y39B6A.37, Y39B6A.42, Y39B6A.43, Y39B6A.5, Y39B6A.69, Y39B6A.7, Y39B6A.9, Y39C12A.9, Y39D8A.1, Y39E4A.1, Y39E4B.11, Y39E4B.13, Y39E4B.5, Y39E4B.6, Y39F10A.2, Y39F10A.3, Y39F10C.1, Y39F10C.2, Y39F10C.3, Y39G10AL.1, Y39G10AR.11, Y39G10AR.16, Y39G10AR.32, Y39G10AR.9,
Y39G8B.1, Y39G8B.10, Y39G8B.2, Y39G8B.5, Y39G8B.7, Y39G8B.9, Y39G8C.2, Y39H10A.1, Y39H10B.3, Y40A1A.1, Y40B10A.4, Y40B10A.9, Y40B10B.1, Y40B1B.7, Y40C7B.1, Y40C7B.3, Y40C7B.4, Y40C7B.5, Y40H4A.2, Y40H7A.10, Y40H7A.11, Y40H7A.2, Y40H7A.3, Y40H7A.4, Y40H7A.9,
Y41C4A.11, Y41C4A.12, Y41C4A.17, Y41C4A.18, Y41C4A.21, Y41C4A.22, Y41C4A.7, Y41C4A.8, Y41C4A.9, Y41D4A.3, Y41D4A.4, Y41D4A.6, Y41D4B.1, Y41D4B.11, Y41D4B.15, Y41D4B.17, Y41D4B.24, Y41D4B.4, Y41E3.18, Y41E3.19, Y41E3.22, Y41E3.461, Y41E3.6, Y41E3.8, Y41G9A.10,
Y41G9A.5, Y41G9A.6, Y42A5A.1, Y42A5A.3, Y42G9A.2, Y42G9A.3, Y42H9AR.1, Y42H9AR.2, Y42H9AR.5, Y42H9B.3, Y43B11AL.1, Y43B11AR.3, Y43C5A.2, Y43C5A.4, Y43D4A.1, Y43D4A.2, Y43D4A.3, Y43D4A.4, Y43D4A.5, Y43D4A.6, Y43E12A.2, Y43E12A.3, Y43F11A.1, Y43F11A.4, Y43F8B.1,
Y43F8B.10, Y43F8B.11, Y43F8B.13, Y43F8B.14, Y43F8B.15, Y43F8B.17, Y43F8B.19, Y43F8B.20, Y43F8B.22, Y43F8B.23, Y43F8B.24, Y43F8B.29, Y43F8B.3, Y43F8B.9, Y43F8C.11, Y43F8C.13, Y43F8C.15, Y43F8C.16, Y43F8C.17, Y43F8C.18, Y43F8C.23, Y43F8C.3, Y43F8C.6, Y43F8C.7, Y43F8C.9,
Y43H11AL.1, Y44A6B.3, Y44A6C.1, Y44A6C.2, Y44A6D.1, Y44A6D.5, Y44A6D.6, Y44A6D.7, Y44E3A.1, Y44F5A.1, Y45F10A.7, Y45F10B.12, Y45F10B.13, Y45F10B.15, Y45F10B.3, Y45F10B.59, Y45F10C.1, Y45F10C.2, Y45F10C.4, Y45F10C.6, Y45F10D.15, Y45F10D.2, Y45F10D.6, Y45F10D.7, Y45F3A.5,
Y45F3A.8, Y45F3A.9, Y45G12B.2, Y45G12C.1, Y45G12C.10, Y45G12C.11, Y45G12C.16, Y45G12C.3, Y45G12C.4, Y45G12C.6, Y45G5AL.1, Y45G5AM.3, Y45G5AM.4, Y45G5AM.5, Y45G5AM.6, Y45G5AM.7, Y45G5AM.9, Y46B2A.3, Y46C8AL.11, Y46D2A.1, Y46D2A.2, Y46D2A.3, Y46E12A.2, Y46E12A.3, Y46E12A.5,
Y46E12BL.2, Y46E12BR.1, Y46G5A.14, Y46G5A.18, Y46G5A.20, Y46G5A.23, Y46G5A.28, Y46G5A.29, Y46G5A.36, Y46G5A.38, Y46G5A.7, Y46H3A.4, Y46H3A.5, Y46H3C.4, Y46H3C.5, Y46H3C.6, Y46H3C.7, Y46H3D.1, Y46H3D.8, Y47A7.2, Y47C4A.1, Y47D3A.13, Y47D3A.14, Y47D3A.20, Y47D3A.21,
Y47D3A.32, Y47D3A.34, Y47D3B.12, Y47D3B.3, Y47D7A.11, Y47D7A.15, Y47D7A.2, Y47D7A.3, Y47D7A.6, Y47D7A.7, Y47D9A.1, Y47D9A.4, Y47D9A.5, Y47G6A.13, Y47G6A.14, Y47G6A.15, Y47G6A.18, Y47G6A.21, Y47G6A.25, Y47G6A.26, Y47G6A.29, Y47G6A.3, Y47G6A.31, Y47G6A.32, Y47G6A.33,
Y47G6A.5, Y47G6A.7, Y47G6A.9, Y47H10A.2, Y47H10A.3, Y47H10A.4, Y47H10A.5, Y47H9A.1, Y47H9B.2, Y47H9C.1, Y47H9C.12, Y47H9C.15, Y47H9C.9, Y48A5A.3, Y48A6B.10, Y48A6B.3, Y48A6B.8, Y48A6C.4, Y48A6C.6, Y48A6C.8, Y48B6A.10, Y48B6A.5, Y48C3A.1, Y48C3A.18, Y48C3A.20,
Y48C3A.5, Y48E1B.8, Y48E1C.1, Y48E1C.2, Y48E1C.4, Y48G10A.1, Y48G10A.2, Y48G10A.6, Y48G1A.1, Y48G1A.2, Y48G1BL.6, Y48G1BM.7, Y48G1BM.9, Y48G1C.12, Y48G1C.6, Y48G1C.7, Y48G1C.8, Y48G8AL.12, Y48G8AL.13, Y48G8AL.15, Y48G8AL.16, Y48G8AL.7, Y48G8AR.2, Y48G9A.6, Y48G9A.7,
Y48G9A.9, Y49A10A.2, Y49A3A.3, Y49A3A.4, Y49E10.10, Y49E10.18, Y49E10.21, Y49E10.25, Y49E10.27, Y49E10.29, Y49E10.30, Y49E10.4, Y49F6A.5, Y49F6B.13, Y49F6B.14, Y49F6B.2, Y49F6B.8, Y49F6C.2, Y49F6C.6, Y49F6C.7, Y49G5A.1, Y49G5B.1, Y4C6A.1, Y4C6A.3, Y4C6A.4,
Y4C6B.1, Y4C6B.2, Y4C6B.3, Y4C6B.4, Y4C6B.7, Y50C1A.2, Y50D4A.1, Y50D4A.3, Y50D4A.4, Y50D4A.5, Y50D4B.1, Y50D4B.2, Y50D4B.4, Y50D4B.6, Y50D4B.7, Y50D4C.2, Y50D4C.5, Y50D4C.6, Y50D7A.1, Y50D7A.10, Y50D7A.12, Y50D7A.13, Y50D7A.8, Y50E8A.1, Y50E8A.10,
Y50E8A.11, Y50E8A.12, Y50E8A.2, Y50E8A.5, Y51A2A.12, Y51A2A.16, Y51A2A.5, Y51A2B.16, Y51A2B.4, Y51A2B.5, Y51A2B.6, Y51A2B.8, Y51A2B.9, Y51A2D.1, Y51A2D.13, Y51A2D.18, Y51A2D.21, Y51B9A.6, Y51B9A.8, Y51F10.3, Y51F10.4, Y51F10.7, Y51H4A.1, Y51H4A.13, Y51H4A.16,
Y51H4A.2, Y51H4A.21, Y51H4A.22, Y51H4A.25, Y51H4A.5, Y51H4A.6, Y51H4A.8, Y51H4A.935, Y51H4A.936, Y51H4A.937, Y51H4A.938, Y51H7BR.4, Y51H7BR.7, Y51H7BR.8, Y51H7C.10, Y51H7C.12, Y51H7C.13, Y51H7C.15, Y51H7C.3, Y51H7C.7, Y51H7C.8, Y51H7C.9, Y52B11A.10, Y52B11A.12, Y52B11A.19,
Y52B11A.20, Y52B11A.3, Y52B11B.1, Y52D5A.2, Y52E8A.1, Y52E8A.2, Y52E8A.6, Y53C10A.10, Y53C10A.15, Y53C10A.6, Y53C12A.10, Y53C12A.11, Y53C12A.3, Y53C12A.6, Y53C12A.7, Y53C12A.8, Y53C12B.1, Y53C12B.7, Y53F4A.2, Y53F4B.10, Y53F4B.11, Y53F4B.12, Y53F4B.16, Y53F4B.17, Y53F4B.18,
Y53F4B.19, Y53F4B.20, Y53F4B.23, Y53F4B.24, Y53F4B.27, Y53F4B.36, Y53F4B.43, Y53F4B.51, Y53F4B.9, Y53G8AL.1, Y53G8AL.4, Y53G8AM.2, Y53G8AM.4, Y53G8AM.7, Y53G8AM.8, Y53G8AR.1, Y53G8AR.5, Y53G8AR.9, Y53G8B.1, Y53G8B.2, Y53G8B.3, Y53H1A.7, Y53H1B.2, Y53H1B.4, Y53H1C.3,
Y54C5A.1, Y54E10A.10, Y54E10A.11, Y54E10A.13, Y54E10A.17, Y54E10A.6, Y54E10BL.3, Y54E2A.10, Y54E2A.4, Y54E2A.7, Y54E2A.8, Y54E2A.9, Y54E5A.5, Y54E5A.8, Y54E5B.2, Y54F10AL.1, Y54F10AM.6, Y54F10AM.8, Y54F10AR.1, Y54F10AR.2, Y54F10BM.12, Y54F10BM.13, Y54F10BM.20, Y54F10BM.3, Y54F10BM.6,
Y54F10BM.9, Y54G11A.1, Y54G11A.14, Y54G11A.17, Y54G11A.2, Y54G11A.3, Y54G11A.4, Y54G11A.7, Y54G2A.11, Y54G2A.15, Y54G2A.16, Y54G2A.18, Y54G2A.19, Y54G2A.20, Y54G2A.21, Y54G2A.24, Y54G2A.26, Y54G2A.27, Y54G2A.28, Y54G2A.36, Y54G2A.38, Y54G2A.40, Y54G2A.41, Y54G2A.42, Y54G2A.44,
Y54G2A.45, Y54G2A.49, Y54G2A.50, Y54G2A.52, Y54G2A.72, Y54G2A.73, Y54G9A.5, Y54G9A.9, Y54H5A.2, Y55B1AL.1, Y55B1AR.2, Y55B1AR.3, Y55B1AR.4, Y55B1BL.1, Y55B1BR.5, Y55D5A.1, Y55D5A.2, Y55F3AM.13, Y55F3AM.5, Y55F3AM.9, Y55F3AR.2, Y55F3BL.4, Y55F3BR.1, Y55F3BR.10, Y55F3BR.11,
Y55F3BR.2, Y55F3BR.6, Y55F3BR.7, Y55F3C.10, Y55F3C.13, Y55F3C.4, Y55F3C.9, Y55H10A.2, Y56A3A.16, Y56A3A.2, Y56A3A.22, Y56A3A.28, Y56A3A.30, Y56A3A.31, Y56A3A.33, Y56A3A.6, Y56A3A.7, Y57A10A.1, Y57A10A.13, Y57A10A.14, Y57A10A.24, Y57A10A.27, Y57A10A.29, Y57A10A.3, Y57A10A.31,
Y57A10A.4, Y57A10A.5, Y57A10A.7, Y57A10A.8, Y57A10B.2, Y57A10B.6, Y57A10C.1, Y57A10C.10, Y57A10C.11, Y57A10C.8, Y57A10C.9, Y57E12AL.1, Y57E12AL.2, Y57E12AL.6, Y57E12AR.1, Y57E12B.1, Y57E12B.10, Y57E12B.4, Y57G11A.4, Y57G11A.5, Y57G11B.2, Y57G11B.3, Y57G11B.5, Y57G11C.1142, Y57G11C.1143,
Y57G11C.1144, Y57G11C.14, Y57G11C.18, Y57G11C.20, Y57G11C.21, Y57G11C.23, Y57G11C.3, Y57G11C.30, Y57G11C.33, Y57G11C.40, Y57G11C.43, Y57G11C.46, Y57G11C.48, Y57G11C.499, Y57G11C.5, Y57G11C.7, Y57G11C.8, Y57G7A.1, Y57G7A.2, Y57G7A.5, Y57G7A.6, Y57G7A.8, Y58A7A.1, Y58A7A.2, Y58A7A.3,
Y58A7A.4, Y58A7A.5, Y59A8B.12, Y59A8B.19, Y59A8B.21, Y59A8B.24, Y59A8B.25, Y59A8B.26, Y59A8B.8, Y59C2A.1, Y59C2A.2, Y59C2A.3, Y59E1B.2, Y59E9AL.36, Y59E9AL.4, Y59E9AL.5, Y59E9AR.1, Y59E9AR.10, Y59E9AR.2, Y59E9AR.7, Y59E9AR.8, Y59E9AR.9, Y59H11AM.1, Y59H11AM.4, Y59H11AR.3,
Y59H11AR.4, Y5F2A.3, Y5F2A.4, Y5H2A.1, Y5H2A.4, Y5H2B.3, Y60A3A.16, Y60A3A.19, Y60A3A.21, Y60A3A.23, Y60A3A.25, Y60A3A.8, Y60A9.1, Y60A9.3, Y60A9A.1, Y60C6A.1, Y60C6A.2, Y61A9LA.1, Y61A9LA.10, Y61A9LA.12, Y61A9LA.3, Y61A9LA.4, Y61B8A.6, Y62E10A.13, Y62E10A.19,
Y62E10A.20, Y62E10A.3, Y62E10A.6, Y62F5A.10, Y62F5A.9, Y62H9A.1, Y62H9A.10, Y62H9A.11, Y62H9A.12, Y62H9A.13, Y62H9A.14, Y62H9A.2, Y62H9A.3, Y62H9A.4, Y62H9A.8, Y62H9A.9, Y64G10A.1, Y64G10A.10, Y64G10A.2, Y64G10A.7, Y64H9A.1, Y64H9A.2, Y65A5A.1, Y65A5A.2, Y65A5A.24,
Y65B4A.4, Y65B4A.7, Y65B4A.8, Y65B4A.9, Y65B4BL.1, Y65B4BL.3, Y65B4BL.4, Y65B4BL.7, Y65B4BR.1, Y66A7A.4, Y66A7A.7, Y66A7A.9, Y66C5A.1, Y66C5A.2, Y66D12A.1, Y66D12A.10, Y66D12A.11, Y66D12A.13, Y66D12A.19, Y66D12A.21, Y66D12A.24, Y66D12A.3, Y66D12A.30, Y66D12A.6, Y66D12A.7,
Y66D12A.8, Y66H1A.5, Y67A10A.11, Y67A10A.15, Y67A10A.2, Y67A10A.7, Y67A6A.1, Y67D2.2, Y67D2.5, Y67D8B.1, Y67D8B.2, Y67D8B.3, Y67D8C.1, Y67D8C.2, Y67D8C.4, Y67D8C.6, Y67H2A.10, Y67H2A.2, Y67H2A.7, Y68A4B.3, Y69A2AL.2, Y69A2AR.1, Y69A2AR.12, Y69A2AR.14, Y69A2AR.16,
Y69A2AR.18, Y69A2AR.19, Y69A2AR.23, Y69A2AR.24, Y69A2AR.25, Y69A2AR.27, Y69E1A.1, Y69E1A.4, Y69E1A.8, Y69F12A.1, Y69H2.1, Y69H2.10, Y69H2.17, Y69H2.7, Y69H2.9, Y6B3B.3, Y6B3B.7, Y6D1A.1, Y6D1A.2, Y6E2A.1, Y6E2A.10, Y6E2A.4, Y6G8.16, Y6G8.2, Y6G8.5,
Y6G8.6, Y6G8.8, Y70C5A.2, Y70C5A.3, Y70C5A.4, Y70C5B.1, Y70G10A.3, Y71A12B.11, Y71A12B.12, Y71A12B.15, Y71A12B.2, Y71A12B.23, Y71A12B.24, Y71A12B.25, Y71A12B.3, Y71F9AL.1, Y71F9AL.10, Y71F9AL.11, Y71F9AL.12, Y71F9AL.2, Y71F9AL.6, Y71F9AL.7, Y71F9AL.8, Y71F9AL.9, Y71F9AM.8,
Y71F9AR.2, Y71F9B.1, Y71F9B.13, Y71F9B.14, Y71F9B.15, Y71F9B.6, Y71F9B.9, Y71G10AR.1, Y71G10AR.4, Y71G12A.4, Y71G12B.13, Y71G12B.17, Y71G12B.2, Y71G12B.23, Y71G12B.25, Y71G12B.27, Y71G12B.28, Y71G12B.30, Y71G12B.31, Y71G12B.32, Y71G12B.35, Y71G12B.38, Y71G12B.5, Y71H2AL.2, Y71H2AM.1,
Y71H2AM.11, Y71H2AM.12, Y71H2AM.14, Y71H2AM.20, Y71H2AM.3, Y71H2AM.6, Y71H2AR.2, Y71H2B.11, Y71H2B.4, Y73B3A.1, Y73B3A.10, Y73B3A.11, Y73B3A.13, Y73B3A.16, Y73B3A.18, Y73B3A.21, Y73B3A.3, Y73B3A.4, Y73B3A.7, Y73B3A.8, Y73B3A.9, Y73B3B.1, Y73B3B.3, Y73B6A.1, Y73B6A.2,
Y73B6A.3, Y73B6A.6, Y73B6BL.12, Y73B6BL.14, Y73B6BL.20, Y73B6BL.22, Y73B6BL.23, Y73B6BL.270, Y73B6BL.28, Y73B6BL.288, Y73B6BL.29, Y73B6BL.31, Y73B6BL.37, Y73B6BL.44, Y73B6BL.45, Y73C8B.1, Y73C8B.3, Y73C8B.5, Y73C8C.10, Y73C8C.12, Y73C8C.3, Y73C8C.4, Y73E7A.1, Y73E7A.3, Y73E7A.5,
Y73E7A.8, Y73F4A.1, Y73F4A.2, Y73F4A.3, Y73F8A.15, Y73F8A.20, Y73F8A.23, Y73F8A.26, Y73F8A.33, Y73F8A.35, Y73F8A.36, Y74C10AR.2, Y75B12B.1, Y75B12B.10, Y75B12B.11, Y75B12B.13, Y75B12B.8, Y75B7AR.1, Y75B7B.1, Y75B7B.2, Y75B8A.13, Y75B8A.18, Y75B8A.19, Y75B8A.28, Y75B8A.31,
Y75B8A.32, Y75B8A.33, Y75B8A.34, Y75B8A.39, Y75B8A.44, Y75B8A.6, Y75B8A.7, Y75B8A.8, Y75D11A.1, Y75D11A.2, Y75D11A.3, Y75D11A.6, Y76B12C.3, Y76B12C.4, Y76B12C.6, Y76B12C.9, Y76G2A.2, Y77E11A.12, Y77E11A.16, Y77E11A.7, Y77E11A.8, Y79H2A.12, Y79H2A.2, Y79H2A.3, Y79H2A.4,
Y7A5A.1, Y7A5A.2, Y7A5A.20, Y7A5A.3, Y7A5A.5, Y7A5A.7, Y7A5A.8, Y7A5A.9, Y7A9A.1, Y80D3A.16, Y80D3A.8, Y80D4G.1, Y81B9A.2, Y81B9A.3, Y81G3A.1, Y81G3A.2, Y81G3A.4, Y82E9BL.1, Y82E9BL.12, Y82E9BL.18, Y82E9BL.19, Y82E9BL.3, Y82E9BL.5, Y82E9BL.6, Y82E9BR.1,
Y82E9BR.10, Y82E9BR.14, Y82E9BR.17, Y82E9BR.18, Y82E9BR.19, Y82E9BR.2, Y82E9BR.20, Y82E9BR.22, Y82E9BR.3, Y82E9BR.5, Y82E9BR.7, Y82E9BR.8, Y82E9BR.9, Y87G2A.1, Y87G2A.16, Y87G2A.18, Y87G2A.19, Y87G2A.2, Y87G2A.20, Y87G2A.25, Y8A9A.2, Y8A9A.3, Y8A9A.4, Y92H12A.2, Y92H12A.3,
Y92H12BL.1, Y92H12BL.5, Y92H12BM.1, Y92H12BR.2, Y92H12BR.3, Y92H12BR.4, Y94A7B.11, Y94H6A.10, Y94H6A.12, Y94H6A.2, Y94H6A.3, Y94H6A.5, Y94H6A.7, Y95B8A.2, Y95B8A.4, Y95B8A.6, Y95D11A.1, Y95D11A.3, Y97E10AL.1, Y97E10AR.1, Y97E10AR.3, Y97E10AR.4, Y97E10AR.6, Y97E10AR.8, Y97E10C.1,
Y9C12A.1, Y9C2UA.1, Y9C2UA.2, Y9C9A.13, Y9C9A.16, Y9C9A.17, Y9C9A.5, Y9C9A.8, Y9D1A.2, yap-1, yars-1, yif-1, ykt-6, ymel-1, yop-1, ythc-2, zag-1, zak-1, ZC101.1, ZC116.1, ZC123.1, ZC13.1, ZC13.10, ZC13.2, ZC132.2,
ZC132.3, ZC132.8, ZC132.9, ZC15.1, ZC15.10, ZC15.3, ZC15.5, ZC155.2, ZC155.4, ZC168.2, ZC178.2, ZC190.10, ZC190.2, ZC190.4, ZC190.5, ZC190.6, ZC190.7, ZC190.8, ZC190.9, ZC196.2, ZC196.3, ZC196.4, ZC196.5, ZC196.8, ZC196.9,
ZC204.12, ZC204.13, ZC204.14, ZC204.17, ZC204.6, ZC21.10, ZC21.6, ZC21.8, ZC21.9, ZC239.13, ZC239.14, ZC239.15, ZC239.16, ZC239.17, ZC239.2, ZC239.20, ZC239.21, ZC239.22, ZC239.3, ZC239.4, ZC239.5, ZC239.6, ZC247.1, ZC247.2, ZC250.2,
ZC250.4, ZC250.5, ZC262.1, ZC262.2, ZC262.4, ZC262.5, ZC302.3, ZC308.4, ZC317.1, ZC317.2, ZC317.6, ZC317.7, ZC328.5, ZC334.13, ZC334.7, ZC373.2, ZC373.3, ZC373.5, ZC376.8, ZC395.4, ZC404.15, ZC404.16, ZC404.2, ZC404.7, ZC412.10,
ZC412.3, ZC412.4, ZC412.5, ZC412.8, ZC412.9, ZC416.2, ZC434.10, ZC434.3, ZC434.4, ZC434.9, ZC443.1, ZC443.2, ZC443.7, ZC449.1, ZC449.2, ZC449.4, ZC449.5, ZC449.7, ZC449.8, ZC455.1, ZC477.10, ZC477.2, ZC477.3, ZC477.4, ZC477.7,
ZC487.1, ZC487.2, ZC487.3, ZC504.1, ZC506.1, ZC513.1, ZC513.14, ZC513.2, ZC518.4, ZC53.1, ZC53.2, ZC53.4, ZC581.10, ZC581.2, ZC581.3, ZC581.7, ZC8.6, ZC84.1, ZC84.6, ZC84.7, zeel-1, zen-4, zfh-2, zfp-1, zfp-2,
zfp-3, zfr-1, zfyv-19, zgpa-1, zhit-1, zhit-2, zhit-3, zhp-1, zhp-2, zhp-3, zhp-4, zif-1, zig-1, zig-10, zig-11, zig-12, zig-13, zig-2, zig-3, zig-4, zig-5, zig-6, zig-7, zig-8, zig-9,
zim-2, zim-3, zip-10, zip-11, zip-2, zip-3, zip-4, zip-5, zip-6, zip-7, zip-8, zip-9, zipt-1, zipt-11, zipt-15, zipt-16, zipt-17, zipt-2.1, zipt-2.2, zipt-2.3, zipt-2.4, zipt-3, ZK1010.10, ZK1010.2, ZK1025.2,
ZK1025.3, ZK1025.8, ZK1037.6, ZK105.1, ZK105.11, ZK105.3, ZK105.5, ZK105.6, ZK105.8, ZK1053.1, ZK1053.2, ZK1053.3, ZK1053.4, ZK1053.6, ZK1053.7, ZK1055.2, ZK1055.3, ZK1055.4, ZK1055.5, ZK1055.6, ZK1055.7, ZK1058.3, ZK1067.3, ZK1067.4, ZK1086.2,
ZK1086.3, ZK1098.11, ZK1098.12, ZK1098.2, ZK1098.3, ZK1098.6, ZK1098.9, ZK112.3, ZK112.4, ZK112.5, ZK1127.12, ZK1127.13, ZK1127.3, ZK1127.4, ZK1127.5, ZK1127.6, ZK1128.3, ZK1128.7, ZK1193.4, ZK121.2, ZK1225.1, ZK1225.2, ZK1225.4, ZK1225.5, ZK1236.1,
ZK1236.5, ZK1240.1, ZK1240.11, ZK1240.2, ZK1240.3, ZK1240.4, ZK1240.5, ZK1240.6, ZK1240.8, ZK1240.9, ZK1248.11, ZK1248.15, ZK1248.17, ZK1248.19, ZK1248.20, ZK1248.5, ZK1251.3, ZK1290.1, ZK1290.10, ZK1290.11, ZK1290.14, ZK1290.15, ZK1290.5, ZK1307.1, ZK1307.2,
ZK1307.3, ZK1307.4, ZK1307.7, ZK1307.9, ZK1320.11, ZK1320.13, ZK1320.2, ZK1320.7, ZK1321.1, ZK154.1, ZK154.4, ZK154.6, ZK177.1, ZK177.11, ZK177.2, ZK177.3, ZK177.9, ZK180.6, ZK185.1, ZK185.2, ZK185.4, ZK185.5, ZK218.1, ZK218.11, ZK218.3,
ZK218.4, ZK218.5, ZK218.7, ZK218.8, ZK228.10, ZK228.13, ZK228.3, ZK228.4, ZK250.2, ZK262.19, ZK262.20, ZK262.4, ZK265.7, ZK285.2, ZK287.1, ZK287.4, ZK287.7, ZK287.9, ZK328.6, ZK353.10, ZK353.4, ZK353.5, ZK353.9, ZK354.2, ZK354.6,
ZK354.7, ZK354.8, ZK354.9, ZK355.2, ZK355.3, ZK355.8, ZK380.2, ZK380.4, ZK380.5, ZK381.58, ZK39.10, ZK402.1, ZK402.5, ZK418.10, ZK418.11, ZK418.13, ZK418.2, ZK418.5, ZK418.6, ZK418.7, ZK430.5, ZK470.14, ZK470.2, ZK470.4, ZK470.6,
ZK484.3, ZK484.6, ZK484.7, ZK507.1, ZK507.3, ZK512.1, ZK512.10, ZK512.11, ZK512.2, ZK512.4, ZK512.7, ZK512.8, ZK524.4, ZK54.3, ZK546.19, ZK546.2, ZK546.3, ZK546.4, ZK546.5, ZK546.7, ZK563.2, ZK563.7, ZK593.2, ZK593.3, ZK593.9,
ZK596.2, ZK6.6, ZK6.8, ZK616.1, ZK616.5, ZK616.8, ZK622.1, ZK622.4, ZK622.5, ZK632.10, ZK632.11, ZK632.12, ZK632.14, ZK632.2, ZK637.15, ZK637.4, ZK643.2, ZK643.5, ZK643.6, ZK643.7, ZK652.8, ZK662.5, ZK666.1, ZK666.11, ZK666.12,
ZK666.14, ZK666.15, ZK666.2, ZK666.4, ZK666.8, ZK669.2, ZK669.3, ZK673.1, ZK673.11, ZK673.2, ZK673.4, ZK673.5, ZK673.6, ZK675.4, ZK682.7, ZK686.1, ZK686.2, ZK686.3, ZK686.5, ZK686.6, ZK688.1, ZK688.10, ZK688.11, ZK688.12, ZK688.4,
ZK688.5, ZK688.9, ZK697.1, ZK697.14, ZK697.3, ZK697.8, ZK721.3, ZK721.4, ZK742.3, ZK742.4, ZK742.6, ZK757.1, ZK757.10, ZK757.2, ZK783.3, ZK783.5, ZK783.6, ZK792.4, ZK792.5, ZK792.7, ZK795.2, ZK795.3, ZK809.5, ZK809.8, ZK809.9,
ZK813.1, ZK813.2, ZK813.3, ZK813.4, ZK813.5, ZK813.6, ZK813.7, ZK816.1, ZK816.3, ZK822.1, ZK822.10, ZK822.9, ZK829.7, ZK829.9, ZK836.3, ZK84.1, ZK84.2, ZK849.6, ZK856.14, ZK856.16, ZK856.4, ZK856.5, ZK856.7, ZK858.2, ZK858.5,
ZK858.8, ZK863.8, ZK867.2, ZK892.3, ZK892.4, ZK892.6, ZK896.1, ZK896.4, ZK896.5, ZK897.10, ZK899.1, ZK899.2, ZK899.3, ZK899.5, ZK899.6, ZK899.7, ZK909.3, ZK909.6, ZK909.7, ZK930.2, ZK930.4, ZK930.5, ZK930.6, ZK930.7, ZK938.10,
ZK938.3, ZK945.4, ZK945.7, ZK945.8, ZK970.8, ZK973.1, ZK973.11, ZK973.4, ZK973.8, ZK973.9, ZK993.2, ZK994.1, ZK994.6, zmp-1, zmp-2, zmp-3, zmp-4, zmp-5, znf-207, znf-236, znf-474, znf-593, znf-598, znf-622, znf-706,
znf-782, znfx-1, ztf-1, ztf-11, ztf-13, ztf-14, ztf-15, ztf-18, ztf-2, ztf-20, ztf-22, ztf-25, ztf-26, ztf-27, ztf-28, ztf-29, ztf-3, ztf-30, ztf-31, ztf-6, ztf-7, ztf-8, ztf-9, zwl-1, zyg-1,
zyg-11, zyg-9, zyx-1, zzz-1
